ZCCHC3
Homo sapiens, miEAA, NPInter mature

microRNAs (114):
- hsa-miR-548o-3p
- hsa-miR-133b
- hsa-miR-181c-3p
- hsa-miR-133a-3p
- hsa-miR-326
- hsa-miR-3184-5p
- hsa-miR-3122
- hsa-miR-520d-3p
- hsa-miR-218-2-3p
- hsa-miR-4268
- hsa-miR-181b-5p
- hsa-miR-125a-3p
- hsa-miR-511-5p
- hsa-miR-10b-3p
- hsa-miR-655-3p
- hsa-miR-212-3p
- hsa-miR-3065-3p
- hsa-miR-935
- hsa-miR-449b-3p
- hsa-miR-570-3p
- hsa-miR-302b-3p
- hsa-miR-433-3p
- hsa-miR-126-3p
- hsa-miR-7-2-3p
- hsa-miR-548a-3p
- hsa-miR-185-3p
- hsa-miR-548e-3p
- hsa-miR-588
- hsa-miR-1284
- hsa-miR-494-3p
- hsa-miR-582-3p
- hsa-miR-125b-2-3p
- hsa-miR-548f-3p
- hsa-miR-29c-3p
- hsa-miR-1321
- hsa-miR-1323
- hsa-miR-498-5p
- hsa-miR-200a-3p
- hsa-miR-100-3p
- hsa-miR-181a-3p
- hsa-miR-29b-1-5p
- hsa-miR-875-3p
- hsa-miR-527
- hsa-miR-3189-3p
- hsa-miR-1243
- hsa-miR-518a-3p
- hsa-miR-299-3p
- hsa-miR-4306
- hsa-miR-548x-3p
- hsa-miR-542-3p
- hsa-miR-221-3p
- hsa-miR-516b-3p
- hsa-miR-4263
- hsa-miR-377-3p
- hsa-miR-2113
- hsa-miR-7-1-3p
- hsa-miR-29b-2-5p
- hsa-miR-28-3p
- hsa-miR-149-3p
- hsa-miR-551b-3p
- hsa-miR-141-3p
- hsa-miR-543
- hsa-miR-495-3p
- hsa-miR-4257
- hsa-miR-203a-3p
- hsa-miR-383-5p
- hsa-miR-130b-3p
- hsa-miR-1302
- hsa-miR-22-3p
- hsa-miR-150-3p
- hsa-miR-24-2-5p
- hsa-miR-548p
- hsa-miR-371a-3p
- hsa-miR-16-2-3p
- hsa-miR-4262
- hsa-miR-4303
- hsa-miR-361-3p
- hsa-miR-589-3p
- hsa-miR-4310
- hsa-miR-27b-3p
- hsa-miR-1261
- hsa-miR-612
- hsa-miR-4298
- hsa-miR-4327
- hsa-miR-196a-3p
- hsa-miR-590-3p
- hsa-miR-132-3p
- hsa-miR-135a-5p
- hsa-miR-4314
- hsa-miR-576-3p
- hsa-miR-21-3p
- hsa-miR-302d-3p
- hsa-miR-135b-3p
- hsa-miR-330-3p
- hsa-miR-513b-5p
- hsa-miR-3193
- hsa-miR-1180-3p
- hsa-miR-3181
- hsa-miR-302c-3p
- hsa-miR-181d-5p
- hsa-miR-1285-3p
- hsa-miR-4330
- hsa-miR-624-3p
- hsa-miR-548d-3p
- hsa-miR-423-3p
- hsa-miR-552-3p
- hsa-miR-602
- hsa-miR-1276
- hsa-miR-4644
- hsa-miR-942-5p
- hsa-miR-548v
- hsa-miR-1277-3p
- hsa-miR-524-3p
- hsa-miR-3140-3p
